Set: PMC6052538-12944 2018 798 MOESM1 ESM.xlsx-Table S1 Up-Regulated genes-Unnamed 5
Species: Homo sapiens
Database: Enrichr library Rummagene signatures
Study: PMC6052538
Set type: gene sets mined from supplementary tables of open-access papers
Resource: https://rummagene.com/

Labelled up (746):
ATG13, VDR, INSL3, KHNYN, ZFTRAF1, UBE2G1, GNA13, LRIF1, RAF1, CHRNA10, NRDC, CLBA1, TLR8, RHOA, PXT1, ITGAM, FUT1, KATNB1, PTTG1IP, BLOC1S2, GTF2I, TSG101, RNF167, CFTR, H2AC19,
TREM1, NLRC4, RNF103, DTX2, RGS3, ELOVL5, PIK3CB, ADAM8, RPS6KA3, GALNT7, NCSTN, TOM1, UBALD2, MANSC1, SSH3, EFS, ZDHHC20, CMTM6, KIF1B, TLR5, TG, OLAH, PDZD8, TOR1AIP2, ARPP19,
PHF20L1, CCNJL, SLC22A4, TKT, JPT1, TRPM6, PHTF1, GSK3B, CDO1, SLC44A2, MACIR, LRFN1, BCL3, UBE2H, RNF10, QPCT, ADAMTS2, ATP2B4, KLHL5, PDPK1, ZYX, FKBP9, LMBR1L, SERHL, SIRPG,
LASP1, USB1, SIRPD, VPS37B, SYP, ARHGAP24, DOK3, PRKN, EFHC2, NUDT16, GYG1, DEDD2, CYBRD1, MGRN1, PLCG2, PROK2, FBXL13, SIGLEC5, MECOM, SERINC5, AP3D1, SIAH1, RAI2, MAGI1, VAMP2,
DHRS7B, LILRA2, SLC11A1, H3-3A, HCK, VPS8, PXN, RAB2A, HYCC2, PPT1, KCNA6, TPK1, C4B_2, PSEN1, INSC, IRAK3, AGFG1, RGL2, SLC12A9, CRYAA, PRR13, MBD4, SLC37A3, FRAT1, LILRA3,
XRN2, MMP9, IFITM3, MYL12A, ITPK1, EHBP1L1, GLT1D1, ZNF746, DNTTIP1, MAPK14, RAB3IL1, SLC10A2, PWWP2A, SLMAP, BCLAF1, E2F3, RFX2, TMEM91, RAB35, PGS1, MLXIP, PYGM, CPNE2, PFKFB3, EGR4,
SLC3A1, MAN1A1, CERS5, CYTH4, BIN2, ZNF18, H3C14, GPR27, GTF2H2, HAPSTR1, CTAGE9, ASGR2, MAK, NUMB, PLAA, MEGF6, TGFA, GNG10, PFKFB2, PLIN4, APH1B, HDAC4, SWT1, WBP2, UBE2W,
BASP1, SLC36A4, GALNS, PNPLA1, WBP4, IKBIP, DENND10, GRINA, CTAGE6, CNTNAP3, BCL6, IVNS1ABP, SLCO3A1, LDHA, CUL4B, AMHR2, KCNJ15, KCNA2, ACSL4, NDUFAF7, PRMT5, RHOQ, CCNDBP1, MIA2, GNRHR,
SPAG6, MED8, GNS, AMN1, XPO6, EVI2B, RAB5B, UBE2J1, DOCK5, RBM4, PLB1, CBS, ARID5A, KLHL18, WDFY4, RRAGD, FGGY, ATG9A, TUBB4B, GTF2H2C_2, RGS18, AVL9, CANT1, TICAM1, CSNK1D,
IMPDH1, VAPB, CDK5RAP2, APMAP, IDS, STX7, SNX3, OAZ2, CHUK, STEAP4, TLR4, BRWD3, PGGHG, CTDP1, LRRN1, MSL3, APBB1IP, GALNT14, ORM2, TLK2, ACTA2, PRR14, SNX6, NFYC, DENND10P1,
CDH26, CA4, TAGLN2, PLPP3, MCEMP1, FBRS, SLC9D1, HPN, RALGAPB, DGAT1, LOXL1, C4B, SLC68A1, REPS2, PICALM, ZNRF2, CSGALNACT1, RIT1, SORT1, CC2D2B, STEAP3, IFNAR1, SEMA4A, F2, DYSF,
ZNF608, KREMEN1, MKNK1, CXCR2, NARF, OTX1, ANTXR2, ULK1, C5AR1, TNNI2, MMP25, NR2C2, LPCAT2, ATF6, ABCA2, ALDH2, DNAJC5, CTNNA1, H2BC18, FBXL5, IFITM2, RTN2, H2BC11, SMARCD3, LRPAP1,
HECA, LTBP2, ATP6V1C1, TRIM39, SLC25A37, CYBC1, XPC, PIP4P2, MAPKAPK2, NEURL1B, RAB1A, MED25, RAB7A, KLF7, TREML2, GMPR2, TEKT2, DSC2, TMBIM1, ARFGAP3, WIPI2, PTAR1, RGS14, EFNA1, SPACA6,
GPER1, SUPT20H, LYRM1, PGK1, GPR141, DDIAS, RNF130, CCNL1, PRDM4, ARPC2, CBX1, CHSY1, GPSM3, ANKRD13B, OSBPL8, MXD3, AMPD3, NDEL1, ZNF880, CAV3, ST3GAL4, LPCAT4, INAFM1, KIAA0753, RAB21,
ZNF213, TUFT1, FUT7, CTAGE15, TPM3, MAPK3, PHC2, LILRB1, PPP3R1, H2AC12, PCDH10, NCF2, EPHB4, NRBF2, FCGR2A, MON2, CEBPB, ADGRE2, POLR2C, JMJD6, KCNMA1, MAP2K4, FHIP1B, STXBP5, ATF7IP,
COQ7, DHRS7, SIX3, STRADA, LSMEM1, MYL12B, ARPC1B, SLC46A3, CBFA2T3, TBL1X, CEBPD, ST6GALNAC3, CDK5R1, CORIN, NCF4, CFAP45, TMCO6, MYD88, IQGAP1, HEBP2, SIRPB1, GAB2, TXN, TBL1Y, SERHL2,
RPGR, GPSM2, FAM53C, TLR2, CBFA2T2, LIMK2, PPP4R1, ANXA11, AQP9, PPP1R15B, H3C13, GRB10, CCPG1, PYGL, ABHD4, TBC1D14, PPP1R3B, RNF135, C1RL, HIPK1, AKTIP, PARP8, GNB2, H2BC5, LHX2,
ARL8A, ROPN1L, SLC2A3, NSMAF, PPP1R3D, ZNF106, TMEM45B, LPCAT3, HMGB2, IRAK4, ALPK3, MTX1, CNTNAP3B, DSE, SNX18, KRT23, FMO5, SLC8A1, LILRA6, ZNF24, RAB36, DPH3P1, GP1BA, SIGLEC14, FES,
CTAGE1, WDR73, TOX4, MAP2K3, TMEM121B, SLC51A, CLIC1, TMBIM6, LRRFIP2, H2AC8, SAMD15, CTAGE4, IGF2R, ABI1, TMEM71, FPR1, CCDC17, CR1L, IL1R2, CASP4, EGLN1, GRK6, SENP2, ETS2, SNX13,
SLC25A44, KBTBD4, PTPRC, PLXDC2, ADAM10, POR, ORM1, B4GALT5, H3C15, SYN2, ZDHHC18, SERPINA1, H2AC18, KCNE1, CASC3, RASGEF1A, IVL, TRIM27, OTUD1, SCN2B, LGI4, CYTH2, TMEM43, IL1R1, SRRM3,
MNT, CA14, TMEM127, VSIR, TLR6, PHF13, TMLHE, SCRG1, ATL3, UBAP1, MAP4K4, RHOG, CASP5, NFYA, RUBCNL, SDC3, SOCS3, VAV1, OLFML2B, INSIG2, MGAM, AREL1, CASP9, ARG1, HPCAL1,
CNTNAP3C, ANXA3, PPP2R2A, EPC2, WHRN, IL13RA1, RPS6KA1, MTARC1, TRIP4, RSPH14, TRIM40, C1GALT1C1, EXT1, MPP1, PXYLP1, PDE6H, LIN7A, UBXN2B, MCTP2, SH3GLB1, OR51D1, FER1L6, MAP3K20, ELL, GLIPR2,
GRAMD1A, LILRB2, EPCAM, DCX, RAB31, NIBAN1, CLEC4D, AGO4, PPEF2, ZNF438, GTF2H2C, SH3BP5L, UBR2, BHLHE40, STAG1, KLC1, BRD10, RBMS1, MAPK13, CLASP1, ZFAND3, CYSTM1, PECAM1, DDIT3, KLHL2,
MBP, LTB4R, SOD2, ING1, UNC13D, TMCC3, TPST2, ADGRE5, CREB5, TBC1D20, WDR45, SRPK1, ANPEP, IL18R1, C2CD4B, PTBP3, PISD, IRAG1, TMEM119, NAA50, LRP10, GADD45A, CHMP1B, YBX3, ESR2,
OSBPL9, DHRS13, TBL1XR1, MLLT1, FGD4, H3-5, TYK2, EMB, QSOX1, IL1RAP, ATXN1, ITPRIP, GRIN2C, PCYT1A, GAB4, ACSL1, HDAC7, TMEM59, DGAT2, UBC, LBR, JUN, KRAS, PINK1, TNPO3,
PACSIN2, PEF1, FAR2, PIP5K1B, PDPK2P, SDCBP, DDX59, HIGD1B, TRIM9, RNF149, ASPH, TSPAN14, IL10RB, USP38, SELPLG, RALB, BMX, BMAL1, TAFA2, CYP11A1, PAFAH1B1, TESMIN, CD55, MAPK1, SOS2,
ELAPOR1, SHKBP1, PECR, HSDL2, CSF2RA, DAZAP2, LOXHD1, MBOAT7, PGD, DNAJB6, CLCN3, TRAPPC12, YY1AP1, CDC123, MME, RASGRP4, MYL11, DPH3, BMP2K, CFAP276, SIPA1L2, RILPL1, LAMP2, EVI2A, CAMK1D,
UBN1, MOSPD2, EIF1, H2AC4, GNG5B, FLOT2, GNG5, DNASE1L2, LILRA1, IL6R, ORC2, MCTP1, VSIG4, C1R, STK3, LILRA4, ERO1A, LILRB5, CLIP1, CFAP58, KIAA0232, SLC49A4, KCTD2, RNPC3, SLC22A1,
TWIST2, ADGRG3, SNX27, NFE2, TMEM185B, TUBA4A, GNAQ, F5, SLU7, LTBR, P2RY13, GON4L, FTMT, CR1, MAN2A2, SLF2, BTD, F8, TPD52L2, BPIFA1, CTAGE8, OSBPL1A, PPP3CA, ALAS1, RALBP1,
C4A, TP53I11, SLC22A15, SKIL, MSL1, KBTBD7, POC1B, C3AR1, CARS1, RC3H1, SAMD8, SLC2A14, PXK, H2BC13, KIF13A, SEPHS2, S100PBP, KIAA0319, ACP3, YIPF1, AGTPBP1
